Organism: Homo sapiens
Source: Rat Genome Database disease ontology annotations
Evidence codes: EXP inferred from experiment; IAGP association of genotype and phenotype; IDA direct assay; IEP expression pattern; ISO sequence orthology

Genes annotated directly (98):
- ABL1 (ABL proto-oncogene 1, non-receptor tyrosine kinase): ISO PMID:15629889
- ACE (angiotensin I converting enzyme): treatment, ISO PMID:21667191
- ACTA2 (actin alpha 2, smooth muscle): EXP from CTD PMID:28318631
- ADAM10 (ADAM metallopeptidase domain 10): ISO PMID:24103556
- ADAM12 (ADAM metallopeptidase domain 12): ISO PMID:24103556
- ADAM17 (ADAM metallopeptidase domain 17): ISO PMID:24103556
- ADAM19 (ADAM metallopeptidase domain 19): ISO PMID:24103556
- ADAMTS1 (ADAM metallopeptidase with thrombospondin type 1 motif 1): ISO PMID:17583485
- ADCY6 (adenylate cyclase 6): ISO PMID:18971210
- ADM (adrenomedullin): ISO PMID:18945953
- AGER (advanced glycosylation end-product specific receptor): ISO PMID:23677242
- AGT (angiotensinogen): EXP from CTD PMID:26207612
- AKT1 (AKT serine/threonine kinase 1): ISO PMID:22085202
- ARG1 (arginase 1): ISO PMID:18552509
- ARG2 (arginase 2): ISO PMID:18552509
- AVPR2 (arginine vasopressin receptor 2): ISO PMID:18971210
- B2M (beta-2-microglobulin): ISO PMID:19536607
- BECN1 (beclin 1): ISO PMID:23314838
- CASP12 (caspase 12 (gene/pseudogene)): treatment, ISO PMID:25707520
- CASP3 (caspase 3): treatment, ISO PMID:29781318
- CASP7 (caspase 7): treatment, ISO PMID:29781318
- CASP9 (caspase 9): treatment, ISO PMID:29781318
- CAT (catalase): ISO PMID:21305585
- CCL11 (C-C motif chemokine ligand 11): IEP PMID:15673311
- CCL2 (C-C motif chemokine ligand 2): EXP from CTD PMID:28318631
- CCL20 (C-C motif chemokine ligand 20): EXP from CTD PMID:28318631
- CCN2 (cellular communication network factor 2): ISO PMID:18987110
- CD14 (CD14 molecule): ISO PMID:10966493
- CDH1 (cadherin 1): EXP from CTD PMID:31697999
- CFL1 (cofilin 1): ISO PMID:24761003
- CLTRN (collectrin, amino acid transport regulator): EXP from CTD PMID:12887829
- COL1A1 (collagen type I alpha 1 chain): ISO PMID:20660018
- COL1A2 (collagen type I alpha 2 chain): ISO PMID:20660018
- COL3A1 (collagen type III alpha 1 chain): EXP from CTD PMID:17164399
- CSF1 (colony stimulating factor 1): ISO PMID:16951369; ISO PMID:23628901
- CSF1R (colony stimulating factor 1 receptor): ISO PMID:16951369
- CYP2J2 (cytochrome P450 family 2 subfamily J member 2): ISO PMID:25840911
- DDIT3 (DNA damage inducible transcript 3): treatment, ISO PMID:25707520
- DRD1 (dopamine receptor D1): ISO PMID:14612384
- EDN1 (endothelin 1): EXP from CTD PMID:26207612; ISO PMID:12887768
- FBN1 (fibrillin 1): ISO PMID:17200203 | treatment, ISO PMID:17200203
- FN1 (fibronectin 1): EXP from CTD PMID:28318631; ISO PMID:12218318
- GFER (growth factor, augmenter of liver regeneration): ISO PMID:24844766
- GJA4 (gap junction protein alpha 4): ISO PMID:12644912
- GJA5 (gap junction protein alpha 5): ISO PMID:12644912
- GJB6 (gap junction protein beta 6): ISO PMID:12644912
- HAVCR1 (hepatitis A virus cellular receptor 1): ISO PMID:22257277
- HES1 (hes family bHLH transcription factor 1): EXP from CTD PMID:28318631
- HEY1 (hes related family bHLH transcription factor with YRPW motif 1): EXP from CTD PMID:28318631
- HEY2 (hes related family bHLH transcription factor with YRPW motif 2): EXP from CTD PMID:28318631
- HIPK2 (homeodomain interacting protein kinase 2): EXP from CTD PMID:28318631
- HSD11B2 (hydroxysteroid 11-beta dehydrogenase 2): ISO PMID:17475897
- HSPA5 (heat shock protein family A (Hsp70) member 5): treatment, ISO PMID:25707520
- ICAM1 (intercellular adhesion molecule 1): ISO PMID:10930117
- IFNG (interferon gamma): ISO PMID:21216449
- IL1B (interleukin 1 beta): ISO PMID:21370451; ISO PMID:22048127
- IL1RN (interleukin 1 receptor antagonist): IDA PMID:21975862; ISO PMID:11123344
- IRF1 (interferon regulatory factor 1): ISO PMID:12787392
- IRF5 (interferon regulatory factor 5): treatment, ISO PMID:31177020
- KEAP1 (kelch like ECH associated protein 1): ISO PMID:20734248
- LUM (lumican): ISO PMID:12787392
- MAPK1 (mitogen-activated protein kinase 1): treatment, ISO PMID:28063381
- MAPK3 (mitogen-activated protein kinase 3): treatment, ISO PMID:28063381
- MIR494 (microRNA 494): ISO PMID:25854542
- MMP7 (matrix metallopeptidase 7): EXP from CTD PMID:28318631
- MTOR (mechanistic target of rapamycin kinase): ISO PMID:22085202
- MUC20 (mucin 20, cell surface associated): ISO PMID:14565953
- NOS2 (nitric oxide synthase 2): EXP from CTD PMID:26207612
- NOS3 (nitric oxide synthase 3): EXP from CTD PMID:26207612
- NPPA (natriuretic peptide A): EXP from CTD PMID:26207612; ISO PMID:19223006
- NPPB (natriuretic peptide B): EXP from CTD PMID:26207612
- NPPC (natriuretic peptide C): EXP from CTD PMID:26207612
- NPR1 (natriuretic peptide receptor 1): ISO PMID:19223006
- NQO1 (NAD(P)H quinone dehydrogenase 1): ISO PMID:20734248
- PAK2 (p21 (RAC1) activated kinase 2): ISO PMID:15629889
- PARP1 (poly(ADP-ribose) polymerase 1): treatment, ISO PMID:29781318
- PDGFB (platelet derived growth factor subunit B): ISO PMID:10644908
- POSTN (periostin): ISO PMID:22167593
- PRMT7 (protein arginine methyltransferase 7): IAGP from ClinVar
- RELA (RELA proto-oncogene, NF-kB subunit): EXP from CTD PMID:28318631
- RELB (RELB proto-oncogene, NF-kB subunit): ISO PMID:9328931
- ROMO1 (reactive oxygen species modulator 1): ISO PMID:28791399
- SCNN1A (sodium channel epithelial 1 subunit alpha): treatment, ISO PMID:17475897
- SCNN1B (sodium channel epithelial 1 subunit beta): ISO PMID:17475897
- SCNN1G (sodium channel epithelial 1 subunit gamma): ISO PMID:17475897
- SELL (selectin L): ameliorates, ISO PMID:10398147
- SERPINE1 (serpin family E member 1): EXP from CTD PMID:28318631; ISO PMID:11832778 | treatment, ISO PMID:12365557
- SHH (sonic hedgehog signaling molecule): ISO PMID:22302193
- SKIL (SKI like proto-oncogene): ISO PMID:19382458
- SMAD3 (SMAD family member 3): EXP from CTD PMID:28318631
- SNAI1 (snail family transcriptional repressor 1): EXP from CTD PMID:28318631
- TGFB1 (transforming growth factor beta 1): EXP from CTD PMID:17164399
- TGFB2 (transforming growth factor beta 2): EXP from CTD PMID:17164399
- TLR9 (toll like receptor 9): ISO PMID:21544241
- TNF (tumor necrosis factor): ISO PMID:19541932
- TNFRSF11B (TNF receptor superfamily member 11b): ISO PMID:22943310
- TNFRSF1A (TNF receptor superfamily member 1A): ISO PMID:19541932
- TNFRSF1B (TNF receptor superfamily member 1B): ISO PMID:10564241; ISO PMID:19541932

Further genes annotated to more specific terms (4):
MMP9, TBX18, TIMP1, BMP4

Disease: ureteral obstruction
An urinary tract obstruction that is characterized by a blockage in one or both of the tubes (ureters) that carry urine from the kidneys to the bladder.
Identifier: DOID:5199
Synonyms: ureteral obstructions
Parent terms: is a ureteral disease; is a urinary tract obstruction
Child terms with annotated genes: congenital anomalies of the kidney and urinary tract 2 (4)
